Organism: Caenorhabditis elegans
Source: Alliance of Genome Resources curated wild-type expression

Genes expressed here (3):
- pha-1 (F-box domain-containing protein;FTH domain-containing protein): (Nematoda Life Stage, in situ reporter) PMID:7607088
- fkh-2 (Forkhead box protein fkh-2): (Nematoda Life Stage, in situ reporter) PMID:11044397
- hlh-1 (Myoblast determination protein 1 homolog): (Nematoda Life Stage, RNA in situ) PMID:7607073

Structure: Dpppap
Embryonic cell of pedigree Dpppap.
Identifier: WBbt:0006565
Parent terms: is a body wall muscle cell from D lineage; is a embryonic cell; is a DMR muscle
